# TRKC (neurotrophic receptor tyrosine kinase 3)

Organism: Homo sapiens
Source: KEA3, The Kinase Library library
Content: substrates predicted from peptide-array kinase motifs

Predicted substrates (75):
ABCC2 ACLY ALOX5 ARAF ARHGAP30 ARHGAP33 ARHGAP35 ARHGAP5 ARNT BCAR3 CD22 CD28 CD33 CSF2RB DDR1 DDR2 DDX41 DLG3 DMTN DOK1 EIF1 EIF1B EIF3I ERBB3 FCRL3
GAB1 GAB2 GBE1 GSTP1 GTF2F2 HNRNPR IQSEC1 IRS1 IRS4 KIT LAMTOR1 LAT LAX1 LPP LRBA LRP6 MND1 MST1R N4BP3 NTRK1 NTRK2 PALMD PDGFRA PIEZO1 PLEKHA6
PM20D2 PPBP PPP2R5E PSMB4 PTK2B RBM14 RGS19 RIPK1 ROS1 RTN4 SEC14L2 SEC14L3 SH2D1B SH2D3C SHROOM1 SIT1 SLAMF7 SLC12A4 SLC12A5 SPTBN1 STAP2 TLN1 TRPV2 UBAP2L UNC13D
